Organism: Mus musculus
Source: Gene Ontology annotations
Aspect: biological process
Evidence codes: IBA biological aspect of ancestor; IEA electronic annotation; ISO sequence orthology

Genes annotated directly (4):
- Amdhd2 (amidohydrolase domain containing 2): involved in, IBA
- Gnpda2 (glucosamine-6-phosphate deaminase 2): involved in, IBA
- Nagk: involved in, IEA; ISO
- Gnpda1 (glucosamine-6-phosphate deaminase 1): involved in, IBA

GO term: N-acetylglucosamine catabolic process
The chemical reactions and pathways resulting in the breakdown of N-acetylglucosamine. The D isomer is a common structural unit of glycoproteins in plants, bacteria and animals; it is often the terminal sugar of an oligosaccharide group of a glycoprotein.
Identifier: GO:0006046
Synonyms: N-acetylglucosamine breakdown; N-acetylglucosamine catabolism; N-acetylglucosamine degradation
Parent terms: is a N-acetylglucosamine metabolic process; is a glucosamine-containing compound catabolic process
